PRDM1 (PR/SET domain 1)
Homo sapiens, TransmiR v3, ChIP-seq

Level 1: binding at a predicted promoter (112):
- hsa-let-7a-2
- hsa-mir-100
- hsa-mir-10396b
- hsa-mir-10397
- hsa-mir-10399
- hsa-mir-10401
- hsa-mir-10522
- hsa-mir-10526
- hsa-mir-10a
- hsa-mir-12126
- hsa-mir-12136
- hsa-mir-1255b-2
- hsa-mir-125b-1
- hsa-mir-1284
- hsa-mir-1296
- hsa-mir-1302-2
- hsa-mir-146b
- hsa-mir-153-2
- hsa-mir-197
- hsa-mir-22
- hsa-mir-2276
- hsa-mir-3128
- hsa-mir-3132
- hsa-mir-3140
- hsa-mir-3143
- hsa-mir-3150a
- hsa-mir-3162
- hsa-mir-3173
- hsa-mir-3183
- hsa-mir-3185
- hsa-mir-3191
- hsa-mir-3196
- hsa-mir-3198-2
- hsa-mir-339
- hsa-mir-345
- hsa-mir-3614
- hsa-mir-3648-1
- hsa-mir-3654
- hsa-mir-3660
- hsa-mir-3675
- hsa-mir-3678
- hsa-mir-3680-2
- hsa-mir-3922
- hsa-mir-3940
- hsa-mir-3941
- hsa-mir-4251
- hsa-mir-4274
- hsa-mir-4312
- hsa-mir-4323
- hsa-mir-4442
- hsa-mir-4453
- hsa-mir-4473
- hsa-mir-4474
- hsa-mir-4477a
- hsa-mir-4530
- hsa-mir-4635
- hsa-mir-4640
- hsa-mir-4669
- hsa-mir-4672
- hsa-mir-4674
- hsa-mir-4683
- hsa-mir-4696
- hsa-mir-4698
- hsa-mir-4733
- hsa-mir-4736
- hsa-mir-4738
- hsa-mir-4755
- hsa-mir-4761
- hsa-mir-4796
- hsa-mir-4798
- hsa-mir-499a
- hsa-mir-5087
- hsa-mir-548al
- hsa-mir-548e
- hsa-mir-548v
- hsa-mir-5579
- hsa-mir-568
- hsa-mir-5690
- hsa-mir-5693
- hsa-mir-5707
- hsa-mir-582
- hsa-mir-595
- hsa-mir-603
- hsa-mir-6077
- hsa-mir-6079
- hsa-mir-6132
- hsa-mir-614
- hsa-mir-632
- hsa-mir-635
- hsa-mir-6501
- hsa-mir-6508
- hsa-mir-661
- hsa-mir-664a
- hsa-mir-6721
- hsa-mir-6724-1
- hsa-mir-6724-2
- hsa-mir-6724-3
- hsa-mir-6724-4
- hsa-mir-6734
- hsa-mir-6737
- hsa-mir-6764
- hsa-mir-6782
- hsa-mir-6796
- hsa-mir-6799
- hsa-mir-6833
- hsa-mir-6836
- hsa-mir-6852
- hsa-mir-6859-1
- hsa-mir-7-1
- hsa-mir-7-3
- hsa-mir-708
- hsa-mir-8089

Level 2: binding at a promoter supported by high-throughput data (38):
- hsa-mir-5193
- hsa-mir-548bb
- hsa-mir-196a-1
- hsa-mir-3174
- hsa-mir-4727
- hsa-mir-766
- hsa-mir-6866
- hsa-mir-579
- hsa-mir-4728
- hsa-mir-4751
- hsa-mir-6748
- hsa-mir-6797
- hsa-mir-3671
- hsa-mir-4680
- hsa-mir-4519
- hsa-let-7e
- hsa-mir-3126
- hsa-mir-4485
- hsa-mir-6742
- hsa-mir-5091
- hsa-mir-125a
- hsa-mir-597
- hsa-mir-4444-1
- hsa-mir-301a
- hsa-mir-1469
- hsa-mir-101-1
- hsa-mir-4515
- hsa-mir-6070
- hsa-mir-1303
- hsa-mir-454
- hsa-mir-5581
- hsa-mir-4447
- hsa-mir-6853
- hsa-mir-6084
- hsa-mir-4673
- hsa-mir-2277
- hsa-mir-10b
- hsa-mir-99b
